microRNA set: mitochondrial respirasome
Species: Homo sapiens
Database: miEAA, miRPathDB GO Cellular component mature

microRNAs (3):
hsa-miR-100-5p hsa-miR-23b-3p hsa-miR-760
